GO0033625 positive regulation of integrin activation
Homo sapiens, miEAA, miRWalk GO mature

microRNAs (6):
hsa-miR-940 hsa-miR-23b-3p hsa-miR-33a-5p hsa-miR-10b-5p hsa-miR-205-5p hsa-miR-26b-5p
